GOBP_CARDIAC_NEURAL_CREST_CELL_DEVELOPMENT_INVOLVED_IN_OUTFLOW_TRACT_MORPHOGENESIS
Homo sapiens, MSigDB 2026.2.Hs, GO biological process

cardiac neural crest cell development involved in outflow tract morphogenesis

Exact source: GO:0061309

Members (10):
BMP4, BMP7, CDC42, EDN1, EDNRA, FOLR1, HAND2, JAG1, PITX2, SEMA3C
